RASGRF2
Homo sapiens, Harmonizome dataset Pathway Commons Protein-Protein Interactions

Ras protein-specific guanine nucleotide-releasing factor 2. RAS GTPases cycle between an inactive GDP-bound state and an active GTP-bound state. This gene encodes a calcium-regulated nucleotide exchange factor activating both RAS and RAS-related protein, RAC1, through the exchange of bound GDP for GTP, thereby, coordinating the signaling of distinct mitogen-activated protein kinase pathways. [provided by RefSeq, Oct 2011] (NCBI Entrez Gene Database, 5924)

Link: http://www.ncbi.nlm.nih.gov/gene/5924
Set type: interacting protein
Association: protein-protein associations from low-throughput or high-throughput protein-protein interaction data
Measurement: association by data aggregation

Genes (95):
MCOLN2, TRPV6, CNGA1, HTR3D, CACNB1, PANK2, RHOJ, RHOB, UBC, P2RX1, TRPC4AP, CACNB2, ATP2B4, RHOBTB2, CATSPER3, CACNA1A, FKBP1B, ATP2B3, RHOU, CACNA1B, STIM1, TRPC6, RHOT2, HRAS, TRPV4,
NRAS, CATSPER1, RHOBTB1, RYR3, KRAS, RHOQ, TRPA1, TRPM7, HTR3B, TPCN1, CNGB1, TRPM3, MCOLN1, CACNB3, CACNA2D2, TRPV5, CACNB4, AKTIP, TPCN2, TRPC4, CATSPERB, EPPK1, RHOC, RAC3, TRPV1,
HTR3A, RHOH, TRDN, CATSPERD, RYR1, ATP2B1, CACNG4, TRPM2, RHOT1, CACNA1C, CDC42, ATP2B2, TRPC5, CACNG2, RHOG, RAC1, ITPR2, TRPC3, TRPM8, ORAI1, PMVK, CATSPER2, TRPM6, RHOV, HTR3C,
RHOD, TRPC1, CACNA1E, RHOF, TRPV2, ITPR1, TRPM1, RHOA, TRPV3, SRI, ITPR3, CATSPERG, CATSPER4, CLIC2, RAC2, TRPC7, CACNA2D3, RYR2, CACNA1D, MCOLN3
